cell projection assembly
Xenopus tropicalis, Gene Ontology annotations

Formation of a prolongation or process extending from a cell, e.g. a flagellum or axon.

Identifier: GO:0030031
Synonyms: formation of a cell surface projection
Parent terms: is a cellular component assembly; is a cell projection organization
Child terms with annotated genes: plasma membrane bounded cell projection assembly (248)
Aspect: biological process
Evidence codes: IBA biological aspect of ancestor

Genes annotated directly: involved in, IBA (11):
- capg (capping protein (actin filament), gelsolin-like)
- cyfip2 (cytoplasmic FMR1 interacting protein 2)
- gsn (gelsolin)
- LOC100496020 (adseverin)
- mtss1.2 (metastasis suppressor 1, gene 2)
- mtss2 (MTSS I-BAR domain containing 2)
- nckap1 (NCK-associated protein 1)
- nckap1l (NCK-associated protein 1-like)
- parvg (parvin gamma)
- rac3 (Rac family small GTPase 3)
- scin (scinderin)

Further genes annotated to more specific terms (247):
poc1a, fgd3, LOC101730911, cfap263, ccno, LOC101732395, dnaaf11, macir, XB5950141, nup188, LOC101731483, dvl2, ccdc13, arl3, rpgrip1, bbs1, poc1b, cep162, bin2, c2cd3, drc4, bbs2, LOC100498550, ttll5, LOC100490346,
cfap46, dnaaf1, dnaaf4, cfap54, parva, sclt1, ttll1, LOC100489248, LOC116409788, ift56, cep41, cfap20, cfap43, LOC108648942, mks1, cfap184, dnaaf2, LOC100497718, arl13a, ttc8, bbs4, wdr35, LOC116411510, dnah12, gorab,
LOC100493511, spag16, rsph6a, cfap157, rab27a, dcdc2, yif1b, ccdc40, ccdc66, spag17, ttll3, fgd1, ptpdc1, cfap61, drc7, odad1, wdr19, rpgrip1l, zmynd10, bbs9, iqcb1, dvl1, dnaaf6, dnaaf3, LOC116409496,
tekt1, tmem138, ift57, tmem107, p2rx7, ttc12, cep290, ehd1, pcm1, LOC101734221, ift70a, dnai1, cibar2, mkks, LOC116410971, wdr44, cfap70, parvb, ahi1, tmem80, itf54, cep83, LOC116408257, dynll1, foxj1.2,
cdc14b, cfap47, ttbk2, dnmbp, ehd3, dcx, cfap44, LOC116411000, ssx2ip, ccdc42.3, dusp23, ehd2, dzip1l, tbc1d32, tmem17l, jhy, hyls1, ift38, bbs7, nek2l, cep70, mak, rsph9, asap1, intu,
drc2, nup93, ift43, dnai3, arhgef7, LOC116410516, dnai2, ift46, tmem67, lrrc61, rsph1, tmem231, txndc15, dzip1, fgd4, kif3b, LOC100496251, cep20, cc2d2a, cplane2, arhgef6, ehd4, stk3, tekt3, ttc39c,
b9d1, ift122, daw1, tmem237, ift81, tctn1, LOC100490189, b9d2, tmem216, spef2, cdc14a, arl3l2, ccdc39, dnah7, fbf1, tmem17b, hydin, dnah3, dync2li1, dnaaf10, pierce2, rfx2, mcidas, cfap221, cibar1,
p2rx7.2, cfap161, LOC105947023, cep164, wdr90, cep131, ift74, cyfip1, drc1, cep126, odad4, arl6, elmod3, ift20, armc2, arl13b, hoatz, ccdc57, fam149b1, nphp3, tctn2, cfap206, tbc1d31, ablim3, dmtn,
tpgs1, cep19, ssx2ipl, wdr11, rab23, ablim2, rab27b, ift80, rilpl1, ablim1, odad3, ift88, armc9, bbs5, cilk1, dvl3, snx10, notch1, rabl2b, ift172, galnt11, tcp10l2, ift52, rab8a, pibf1,
iqcg, septin2, dnal1, fuz, tekt2, cep89, kif3c, cfap65, rp1l1, elmod1, LOC105946870, tctn3, aif1l, LOC101730880, dnaaf5, iqub, dnaaf19, dync2i1, LOC100486474, trappc14, ccdc42.2, tekt4
